DDX4
Homo sapiens, miEAA, miRTarBase mature

microRNAs (12):
hsa-miR-1227-3p, hsa-miR-3665, hsa-miR-3924, hsa-miR-4464, hsa-miR-455-5p, hsa-miR-4666a-5p, hsa-miR-4748, hsa-miR-5003-5p, hsa-miR-5087, hsa-miR-5580-3p, hsa-miR-657, hsa-miR-8068
